Organism: Mus musculus
Source: Mouse Genome Informatics, Mammalian Phenotype annotations of single-gene genotypes

Genes whose perturbation gives this phenotype (84):
- Calcb (calcitonin-related polypeptide, beta): Calcb<tm1.1(KOMP)Vlcg>/Calcb<tm1.1(KOMP)Vlcg>
- Gpr65 (G-protein coupled receptor 65): Gpr65<tm1b(KOMP)Wtsi>/Gpr65<tm1b(KOMP)Wtsi>
- Mfsd2a (MFSD2 lysolipid transporter A, lysophospholipid): Mfsd2a<tm1b(KOMP)Wtsi>/Mfsd2a<+>
- Ranbp2 (RAN binding protein 2): Ranbp2<tm1.1(KOMP)Vlcg>/Ranbp2<+>
- Naa10 (N(alpha)-acetyltransferase 10, NatA catalytic subunit): Naa10<em1(IMPC)Mbp>/Y
- Btbd17 (BTB domain containing 17): Btbd17<em1(IMPC)Mbp>/Btbd17<em1(IMPC)Mbp>
- Tdrp (testis development related protein): Tdrp<tm1.1(KOMP)Vlcg>/Tdrp<tm1.1(KOMP)Vlcg>
- Fndc3b (fibronectin type III domain containing 3B): Fndc3b<tm1.1(KOMP)Vlcg>/Fndc3b<+>
- Tmprss2 (transmembrane protease, serine 2): Tmprss2<em1(IMPC)Ccpcz>/Tmprss2<em1(IMPC)Ccpcz>
- Prkab1 (protein kinase, AMP-activated, beta 1 non-catalytic subunit): Prkab1<tm1b(KOMP)Wtsi>/Prkab1<tm1b(KOMP)Wtsi>
- Cdk9 (cyclin dependent kinase 9): Cdk9<tm1.1(KOMP)Vlcg>/Cdk9<+>
- Gprc5b (G protein-coupled receptor, family C, group 5, member B): Gprc5b<tm1b(EUCOMM)Wtsi>/Gprc5b<tm1b(EUCOMM)Wtsi>
- Sgpl1 (sphingosine phosphate lyase 1): Sgpl1<tm1.1(KOMP)Vlcg>/Sgpl1<+>
- Paqr8 (progestin and adipoQ receptor family member VIII): Paqr8<em1(IMPC)Mbp>/Paqr8<em1(IMPC)Mbp>
- Crybb3 (crystallin, beta B3): Crybb3<tm1.1(KOMP)Vlcg>/Crybb3<tm1.1(KOMP)Vlcg>
- Nos3 (nitric oxide synthase 3, endothelial cell): Nos3<em1(IMPC)Mbp>/Nos3<em1(IMPC)Mbp>
- Foxi1 (forkhead box I1): Foxi1<tm1Sven>/Foxi1<tm1Sven> PMID:16932748
- Gata2 (GATA binding protein 2): Gata2<tm1b(KOMP)Wtsi>/Gata2<+>
- Zc3h4 (zinc finger CCCH-type containing 4): Zc3h4<em1(IMPC)Mbp>/Zc3h4<+>
- Creb3 (cAMP responsive element binding protein 3): Creb3<tm1.1(KOMP)Vlcg>/Creb3<+>
- Tst (thiosulfate sulfurtransferase, mitochondrial): Tst<tm1(KOMP)Vlcg>/Tst<tm1(KOMP)Vlcg>
- Apom (apolipoprotein M): Apom<tm1.1(KOMP)Vlcg>/Apom<tm1.1(KOMP)Vlcg>
- Lrrc17 (leucine rich repeat containing 17): Lrrc17<em1(IMPC)Ccpcz>/Lrrc17<em1(IMPC)Ccpcz>
- Casc3 (exon junction complex subunit): Casc3<tm1.1(KOMP)Vlcg>/Casc3<+>
- Kcnj3 (potassium inwardly-rectifying channel, subfamily J, member 3): Kcnj3<tm1.1(KOMP)Vlcg>/Kcnj3<tm1.1(KOMP)Vlcg>
- Xk (X-linked Kx blood group antigen, Kell and VPS13A binding protein): Xk<tm1b(KOMP)Mbp>/Y
- Plekha8 (pleckstrin homology domain containing A8): Plekha8<tm1b(KOMP)Wtsi>/Plekha8<tm1b(KOMP)Wtsi>
- Phf19 (PHD finger protein 19): Phf19<tm1.1(KOMP)Vlcg>/Phf19<tm1.1(KOMP)Vlcg>
- Pdik1l (PDLIM1 interacting kinase 1 like): Pdik1l<em1(IMPC)Mbp>/Pdik1l<em1(IMPC)Mbp>
- Kcnk18 (potassium channel, subfamily K, member 18): Kcnk18<tm1.1(KOMP)Vlcg>/Kcnk18<tm1.1(KOMP)Vlcg>
- Cdkn1a (cyclin dependent kinase inhibitor 1A): Cdkn1a<tm1.1(KOMP)Vlcg>/Cdkn1a<tm1.1(KOMP)Vlcg>
- Adam26a (ADAM metallopeptidase domain 26A): Adam26a<tm1.1(KOMP)Vlcg>/Adam26a<tm1.1(KOMP)Vlcg>
- Klhl1 (kelch-like 1): Klhl1<em1(IMPC)Ccpcz>/Klhl1<em1(IMPC)Ccpcz>
- Peli3 (pellino 3): Peli3<tm1b(KOMP)Mbp>/Peli3<tm1b(KOMP)Mbp>
- Trex1 (three prime repair exonuclease 1): Trex1<em1(IMPC)Ccpcz>/Trex1<+>
- Zfp398 (zinc finger protein 398): Zfp398<em1(IMPC)Mbp>/Zfp398<em1(IMPC)Mbp>
- Ecscr (endothelial cell surface expressed chemotaxis and apoptosis regulator): Ecscr<tm1.1(KOMP)Vlcg>/Ecscr<tm1.1(KOMP)Vlcg>
- Katnip (katanin interacting protein): Katnip<em1(IMPC)Mbp>/Katnip<+>
- Shfl (shiftless antiviral inhibitor of ribosomal frameshifting): Shfl<tm1.1(KOMP)Mbp>/Shfl<tm1.1(KOMP)Mbp>
- Mettl28 (methyltransferase like 28): 2700097O09Rik<tm1.1(KOMP)Vlcg>/2700097O09Rik<tm1.1(KOMP)Vlcg>
- Egfl8 (EGF-like domain 8): Egfl8<tm1.1(KOMP)Vlcg>/Egfl8<tm1.1(KOMP)Vlcg>
- Gpx1 (glutathione peroxidase 1): Gpx1<tm1.1(KOMP)Vlcg>/Gpx1<tm1.1(KOMP)Vlcg>
- Cgnl1 (cingulin-like 1): Cgnl1<em1(IMPC)Mbp>/Cgnl1<em1(IMPC)Mbp>
- Gbgt1 (globoside alpha-1,3-N-acetylgalactosaminyltransferase 1): Gbgt1<tm1.1(KOMP)Vlcg>/Gbgt1<tm1.1(KOMP)Vlcg>
- Bpifa2 (BPI fold containing family A, member 2): Bpifa2<em1(IMPC)Mbp>/Bpifa2<em1(IMPC)Mbp>
- Spata22 (spermatogenesis associated 22): Spata22<tm1b(KOMP)Wtsi>/Spata22<tm1b(KOMP)Wtsi>
- Vti1a (vesicle transport through interaction with t-SNAREs 1A): Vti1a<tm1.1(KOMP)Vlcg>/Vti1a<tm1.1(KOMP)Vlcg>
- Zfp558 (zinc finger protein 558): Zfp558<em1(IMPC)Mbp>/Zfp558<em1(IMPC)Mbp>
- Atp2b1 (ATPase, Ca++ transporting, plasma membrane 1): Atp2b1<tm1b(KOMP)Wtsi>/Atp2b1<+>
- Rgcc (regulator of cell cycle): Rgcc<tm1.1(KOMP)Wtsi>/Rgcc<tm1.1(KOMP)Wtsi>
- Slitrk2 (SLIT and NTRK-like family, member 2): Slitrk2<em1(IMPC)Mbp>/Y
- 4833420G17Rik (RIKEN cDNA 4833420G17 gene): 4833420G17Rik<em1(IMPC)Mbp>/4833420G17Rik<em1(IMPC)Mbp>
- 2510002D24Rik (RIKEN cDNA 2510002D24 gene): 2510002D24Rik<tm1.1(KOMP)Vlcg>/2510002D24Rik<tm1.1(KOMP)Vlcg>
- Clasp1 (CLIP associating protein 1): Clasp1<em1(IMPC)Mbp>/Clasp1<+>
- Epha6 (Eph receptor A6): Epha6<tm1b(KOMP)Wtsi>/Epha6<tm1b(KOMP)Wtsi>
- Pcnp (PEST proteolytic signal containing nuclear protein): Pcnp<em1(IMPC)Mbp>/Pcnp<+>
- Slitrk1 (SLIT and NTRK-like family, member 1): Slitrk1<tm1.1(KOMP)Vlcg>/Slitrk1<tm1.1(KOMP)Vlcg>
- Fkbp4 (FK506 binding protein 4): Fkbp4<em1(IMPC)Mbp>/Fkbp4<em1(IMPC)Mbp>
- Gkap1 (G kinase anchoring protein 1): Gkap1<em1Feis>/Gkap1<em1Feis> PMID:31318116
- Tmem174 (transmembrane protein 174): Tmem174<tm1.1(KOMP)Vlcg>/Tmem174<tm1.1(KOMP)Vlcg>
- Naa50 (N(alpha)-acetyltransferase 50, NatE catalytic subunit): Naa50<em1(IMPC)Mbp>/Naa50<+>
- Lrit3 (leucine-rich repeat, immunoglobulin-like and transmembrane domains 3): Lrit3<em1(IMPC)Mbp>/Lrit3<em1(IMPC)Mbp>
- Gm14496 (predicted gene 14496): Gm14496<em2(IMPC)Mbp>/Gm14496<em2(IMPC)Mbp>
- Cst9 (cystatin 9): Cst9<tm1.1(KOMP)Vlcg>/Cst9<tm1.1(KOMP)Vlcg>
- Slc25a18 (solute carrier family 25 (mitochondrial carrier), member 18): Slc25a18<em1(IMPC)Mbp>/Slc25a18<em1(IMPC)Mbp>
- Gas2l1 (growth arrest-specific 2 like 1): Gas2l1<tm1.1(KOMP)Vlcg>/Gas2l1<+>
- Adamts15 (ADAM metallopeptidase with thrombospondin type 1 motif 15): Adamts15<tm1.1(KOMP)Vlcg>/Adamts15<tm1.1(KOMP)Vlcg>
- Cd300e (CD300E molecule): Cd300e<tm1.1(KOMP)Vlcg>/Cd300e<tm1.1(KOMP)Vlcg>
- Ubtf (upstream binding transcription factor, RNA polymerase I): Ubtf<em1(IMPC)Mbp>/Ubtf<+>
- Emsy (EMSY, BRCA2-interacting transcriptional repressor): Emsy<em1(IMPC)Ccpcz>/Emsy<+>
- Zfp236 (zinc finger protein 236): Zfp236<em1(IMPC)Mbp>/Zfp236<+>
- AB124611 (cDNA sequence AB124611): AB124611<tm1.1(KOMP)Vlcg>/AB124611<tm1.1(KOMP)Vlcg>
- Katna1 (katanin p60 (ATPase-containing) subunit A1): Katna1<em1(IMPC)Rbrc>/Katna1<+>
- Fam227b (family with sequence similarity 227, member B): Fam227b<em1(IMPC)Ccpcz>/Fam227b<em1(IMPC)Ccpcz>
- Lamtor1 (late endosomal/lysosomal adaptor, MAPK and MTOR activator 1): Lamtor1<tm1b(KOMP)Wtsi>/Lamtor1<+>
- Slc6a14 (solute carrier family 6 (neurotransmitter transporter), member 14): Slc6a14<tm1b(KOMP)Wtsi>/Y
- Rbm22 (RNA binding motif protein 22): Rbm22<em1(IMPC)Mbp>/Rbm22<+>
- Gdap1 (ganglioside-induced differentiation-associated-protein 1): Gdap1<tm2b(KOMP)Wtsi>/Gdap1<tm2b(KOMP)Wtsi>
- Scart2 (scavenger receptor family member expressed on T cells 2): Scart2<tm1b(KOMP)Wtsi>/Scart2<tm1b(KOMP)Wtsi>
- Il20rb (interleukin 20 receptor beta): Il20rb<tm1b(KOMP)Wtsi>/Il20rb<+>; Il20rb<em2(IMPC)Mbp>/Il20rb<em2(IMPC)Mbp>
- Ssbp2 (single-stranded DNA binding protein 2): Ssbp2<tm1b(KOMP)Wtsi>/Ssbp2<tm1b(KOMP)Wtsi>
- Anxa1 (annexin A1): Anxa1<em1(IMPC)Ccpcz>/Anxa1<em1(IMPC)Ccpcz>
- Tmem106b (transmembrane protein 106B): Tmem106b<tm2b(KOMP)Wtsi>/Tmem106b<tm2b(KOMP)Wtsi>
- Sacm1l (SAC1 suppressor of actin mutations 1-like (yeast)): Sacm1l<tm1b(KOMP)Wtsi>/Sacm1l<+>

Further genes annotated to more specific terms (8):
Chst8 Cxcr2 Gt(ROSA)26Sor Hexb Ids Lhcgr Nr0b2 Slc22a5

Phenotype: enlarged epididymis
increase in the average size of the elongated structure connected to the posterior surface of the testis that transports, stores, and matures spermatozoa between testis and vas deferens
Identifier: MP:0004931
Synonyms: increased epididymis size
Parent terms: is a abnormal epididymis size
Child terms with annotated genes: increased epididymis weight (9); epididymis hypertrophy (1)
